neuronal action potential
Homo sapiens, Harmonizome dataset GO Biological Process Annotations 2025

An action potential that occurs in a neuron. (Gene Ontology, GO_0019228)

Link: http://amigo.geneontology.org/amigo/term/GO:0019228
Set type: biological process
Association: gene-biological process associations from curated gene annotations
Measurement: association by literature curation

Genes (14):
ANK3, ASIC5, CHRNA1, GPER1, KCNA1, KCNA2, KCNK2, KCNK4, KCNMB3, KCNMB4, MYH14, SCN2A, SCN4B, SCN9A
